Organism: Homo sapiens
Source: Harmonizome dataset Pathway Commons Protein-Protein Interactions
Set type: interacting protein
Association: protein-protein associations from low-throughput or high-throughput protein-protein interaction data
Measurement: association by data aggregation

Genes (329):
ABCA1 ABCA9 ABCB1 ABRA ACACA ACACB ACTC1 ADAMTS20 ADNP AGK AGPAT1 AHNAK AHNAK2 AIFM2 AJAP1 ALPK3 ANLN AP4B1 ARFGAP1 ARG1 ARID4B ARID5B ATF1 ATF2 ATF7
ATM ATP5F1C ATP5PO ATP6V1D BAHCC1 BICRA BPTF BRD10 BRWD1 BUB1 C4A CACNA1G CALCOCO2 CALD1 CAVIN3 CBFB CCM2L CDC26 CDC42EP1 CDK5RAP2 CDV3 CEBPG CENPV CEP170 CEP55
CFAP91 CFL1 CHAF1B CKAP4 CLEC11A CLSTN1 CNOT11 CNOT4 CNTN5 CPSF2 CREB5 CROCC CSF1 CSMD2 CTBP1 CTR9 CYBA CYP2U1 DACT1 DDIT3 DDX24 DDX47 DDX51 DENND3 DENND6B
DHX58 DIP2B DIRAS2 DNAH8 DNAJB12 DPM1 DUSP15 DYNC1LI1 DYNLRB1 EHHADH ELFN1 EP300 EP400 EPC1 ERBIN ERP44 ETV3 ETV6 EXOSC1 FAF2 FAM117B FANCM FASTKD1 FERMT3 FLNA
FN1 FOS FOSB FOXC2 FRMD6 FRMPD4 FZD10 FZR1 GABRR1 GEMIN5 GFPT1 GPR158 GSK3B GTF3C4 H1-1 H2AC4 H2AZ1 H2BC14 H3-3A HADHB HCFC2 HIRA HK1 HNF4A HNRNPC
HOXA10 HOXB5 HSD17B4 HSPB1 IGF2BP2 IL16 IL1B IMMT INSM1 ITGAL JUN JUNB JUND KALRN KANK2 KARS1 KCNG3 KIAA0319 KIF12 KIF20B KLF10 KMT2A LBX2 LCN12 LGALS1
LGALS7B LIMS1 LOX LRP1B LUZP1 MAFB MAGEB10 MAGI1 MAP1A MAP3K1 MAP3K5 MAP3K7 MAP7D1 MAST4 MATN4 MAX MCF2L2 MCM4 MCTP2 MECOM MED12L MFHAS1 MIB1 MIDEAS MRGBP
MRPL14 MRTFA MTRF1 MUC3A MUC5AC MYC MYO18A MYO1D NAIP NAV3 NCOR1 NCOR2 NFIL3 NOMO2 NPC1L1 NPR1 NPTX2 NRDC NUP98 OBSCN OPHN1 OTUD4 PADI2 PALD1 PCBP2
PDHA2 PDLIM4 PDS5B PFDN2 PGD PHF20 PHF6 PITX2 PKM PLA2G4A PLEKHH1 PLOD2 PML POLG POLR3A POP4 PPA2 PPIP5K2 PPP2R3B PREX2 PRG4 PRKAR1B PRR11 PRRC2A PSMA3
PSMC1 PSMD2 PTBP1 QPCTL RAB11FIP5 RAD50 RAG1 RALGAPA1 RBFA RBFOX2 RBM10 RBM39 RFX7 RIMS2 RPL26L1 RPP30 RPRD2 RPS16 RPS2 RPS21 RPS27L RRM1 RRP1B RUNX1 RUNX2
SACS SAMD9L SBNO2 SDF4 SDHA SEC11C SERPINH1 SETX SGO2 SH3RF1 SHANK2 SHE SIPA1L3 SLC25A10 SMARCA5 SMC6 SMTN SMYD4 SNRPD2 SNRPF SNX19 SPATA31H1 SQOR SRA1 ST6GALNAC6
SUCLG1 SUCLG2 SUMO2 SYNE1 TAF2 TBL2 TDG TEF TENM2 TEX2 TMEM131L TMPRSS11A TNFRSF18 TNPO1 TNR TNS2 TPH1 TPP1 TRABD2A TRAK1 TRAP1 TRPM1 TRRAP TUBA4A TUBB3
TUBB6 TUFM TXN UBA1 UBA52 UBC UBTF UQCRFS1 USP10 USP36 USP48 WDFY3 WIPF1 XKRX XYLT1 YAF2 YY1 ZBTB18 ZBTB40 ZC3H18 ZC3H7B ZFHX3 ZNF106 ZNF354B ZNF541
ZNF586 ZNF703 ZNF740 ZZEF1

Gene set: FOSL2
FOS-like antigen 2. The Fos gene family consists of 4 members: FOS, FOSB, FOSL1, and FOSL2. These genes encode leucine zipper proteins that can dimerize with proteins of the JUN family, thereby forming the transcription factor complex AP-1. As such, the FOS proteins have been implicated as regulators of cell proliferation, differentiation, and transformation. [provided by RefSeq, Jul 2014] (NCBI Entrez Gene Database, 2355)
Link: http://www.ncbi.nlm.nih.gov/gene/2355
